brexanolone
Homo sapiens, DrugCentral

Targets (8):
- GABRA1 (gamma-aminobutyric acid type A receptor subunit alpha1): positive allosteric modulator; pEC50 7.222; ion channel
- GABRB2 (gamma-aminobutyric acid type A receptor subunit beta2): positive allosteric modulator; pEC50 7.222; ion channel
- GABRA6 (gamma-aminobutyric acid type A receptor subunit alpha6): positive allosteric modulator; pEC50 6.81; ion channel
- GABRG2 (gamma-aminobutyric acid type A receptor subunit gamma2): positive allosteric modulator; pEC50 7.222; ion channel
- GABRB3 (gamma-aminobutyric acid type A receptor subunit beta3): positive allosteric modulator; pEC50 7.097; ion channel
- GABRD (gamma-aminobutyric acid type A receptor subunit delta): positive allosteric modulator; pEC50 7.097; ion channel
- G6PD (glucose-6-phosphate dehydrogenase): pIC50 4.18; enzyme
- GABRA4 (gamma-aminobutyric acid type A receptor subunit alpha4): positive allosteric modulator; pEC50 7.097; ion channel
